# Astrocytes, Brain

Organism: Mus musculus
Source: singleCellBase
Tissue: Brain

Markers, PMID 29335606 (1):
- Aldoc (aldolase C, fructose-bisphosphate)

Markers, PMID 29335606 (5):
Etv4, Grin2c, Kcng4, Sall3, Sox9

Markers, PMID 30096314 (1):
Aldoc

Markers, PMID 30283141 (7):
- A2m (alpha-2-macroglobulin)
- Aldh1l1 (aldehyde dehydrogenase 1 family, member L1)
- Aqp4 (aquaporin 4)
- Gdf10 (growth differentiation factor 10)
- Nbl1 (NBL1, DAN family BMP antagonist)
- Slc1a3 (solute carrier family 1 (glial high affinity glutamate transporter), member 3)
- Vim (vimentin)

Markers, PMID 30283141 (6):
Aldh1l1, Aqp4, Mab21l1, Neurod6, Slc17a7, Slc1a3

Markers, PMID 30283141 (6):
Aldh1l1, Aqp4, Calb1, Gad1, Reln, Slc1a3

Markers, PMID 30283141 (7):
Ascl1, Dcx, Aldh1l1, Hes5, Aqp4, Dlx2, Slc1a3

Markers, PMID 30283141 (6):
- Pdgfrb (platelet derived growth factor receptor, beta polypeptide)
- Slc1a3 (solute carrier family 1 (glial high affinity glutamate transporter), member 3)
- Aqp4 (aquaporin 4)
- Des (desmin)
- Mcam (melanoma cell adhesion molecule)
- Aldh1l1 (aldehyde dehydrogenase 1 family, member L1)

Markers, PMID 30320766 (2):
- Apoe (apolipoprotein E)
- Clu (clusterin)

Markers, PMID 30624206 (5):
- Acsbg1 (acyl-CoA synthetase bubblegum family member 1)
- Aldh1a1 (aldehyde dehydrogenase family 1, subfamily A1)
- S100beta
- Slc1a3 (solute carrier family 1 (glial high affinity glutamate transporter), member 3)
- Vimentin

Markers, PMID 30982771 (2):
- Aldh1l1 (aldehyde dehydrogenase 1 family, member L1)
- Slc1a3 (solute carrier family 1 (glial high affinity glutamate transporter), member 3)

Markers, PMID 31043743 (1):
Gdf10

Markers, PMID 31043743 (1):
Aldh1l1

Markers, PMID 30690467 (4):
Fabp7 Gfap Aqp4 Aldoc

Markers, PMID 31341285 (2):
- Hes5 (hes family bHLH transcription factor 5)
- Sla1a3

Markers, PMID 31474569 (3):
Slc1a3, S100b, Aqp4

Markers, PMID 31659342 (1):
- Clu (clusterin)

Markers, PMID 31695190 (1):
Apoe

Markers, PMID 31768071 (4):
Aldoc, Aqp4, Gfap, Slc1a3

Markers, PMID 31780669 (1):
Aldoc

Markers, PMID 31932797 (2):
- Gja1 (gap junction protein, alpha 1)
- Aqp4 (aquaporin 4)

Markers, PMID 32109414 (1):
Aqp4

Markers, PMID 32130906 (1):
- Aqp4 (aquaporin 4)

Markers, PMID 32181251 (2):
- Cldn10 (claudin 10)
- Gfap (glial fibrillary acidic protein)

Markers, PMID 32221280 (2):
Ntsr2, Scl6a11

Markers, PMID 32507042 (4):
- Fgfr3 (fibroblast growth factor receptor 3)
- Plce1 (phospholipase C, epsilon 1)
- Pomc (pro-opiomelanocortin-alpha)
- Prkacb (protein kinase, cAMP dependent, catalytic, beta)

Markers, PMID 32507042 (2):
Mapk3 Pomc

Markers, PMID 32507042 (1):
- Prkar2a (protein kinase, cAMP dependent regulatory, type II alpha)

Markers, PMID 32579914 (3):
- Fabp7 (fatty acid binding protein 7, brain)
- Gfap (glial fibrillary acidic protein)
- Slc1a3 (solute carrier family 1 (glial high affinity glutamate transporter), member 3)

Markers, PMID 32615087 (1):
- Gfap (glial fibrillary acidic protein)

Markers, PMID 32650816 (1):
- Aldh1l1 (aldehyde dehydrogenase 1 family, member L1)

Markers, PMID 32650816 (2):
Aldh1l1, Gfap

Markers, PMID 32702314 (3):
Clu Gfap Slc1a3

Markers, PMID 32758425 (2):
Gfap Id3

Markers, PMID 32758425 (1):
Chrdl1

Markers, PMID 32758425 (1):
- Adcy1 (adenylate cyclase 1)

Markers, PMID 32758425 (2):
- Id3 (inhibitor of DNA binding 3)
- Il33 (interleukin 33)

Markers, PMID 32758425 (1):
AC2

Markers, PMID 32783944 (2):
Agt, S100b

Markers, PMID 32999463 (1):
- Slc1a2 (solute carrier family 1 (glial high affinity glutamate transporter), member 2)

Markers, PMID 33031376 (3):
- Aldh1l1 (aldehyde dehydrogenase 1 family, member L1)
- Mlc1 (megalencephalic leukoencephalopathy with subcortical cysts 1 homolog (human))
- Slc1a3 (solute carrier family 1 (glial high affinity glutamate transporter), member 3)

Markers, PMID 33057193 (1):
Ntsr2

Markers, PMID 33057193 (1):
- Ucma (upper zone of growth plate and cartilage matrix associated)

Markers, PMID 33086039 (4):
Gja1 Aldoc Aldh1l1 Slc1a2

Subtypes: Bergman glia; Excitatory neurons; Inhibitory neurons; Neuroprogenitor cells; Pericytes; Astrocytes/bergmann glia; Astrocytes/bergmann glial precursors; Astrocytes 1; Astrocytes 2; Astrocytes 3; Lamina terminalis astrocytes
Papers: Conserved properties of dentate gyrus neurogenesis across postnatal development revealed by single-cell RNA sequencing | Molecular Architecture of the Mouse Nervous System | Single-cell transcriptomics of 20 Mouse organs creates a Tabula Muris | Single-cell isoform RNA sequencing characterizes isoforms in thousands of cerebellar cells | eIF2B activator prevents neurological defects caused by a chronic integrated stress response
